# PD069568

Organism: Homo sapiens
Source: Probes & Drugs

Targets (4):
- MGAM2 (maltase-glucoamylase 2 (putative)): biochemical pActivity 4.95
- SI (sucrase-isomaltase): biochemical pActivity 4.95
- GAA (alpha glucosidase): biochemical pActivity 4.95
- MGAM (maltase-glucoamylase): biochemical pActivity 4.95
